ALN-VSP
Homo sapiens, DGIdb

Targets (4):
- KIF11 (kinesin family member 11): TdgClinicalTrial
- FLT4 (fms related receptor tyrosine kinase 4): TdgClinicalTrial
- FLT1 (fms related receptor tyrosine kinase 1): TdgClinicalTrial
- KDR (kinase insert domain receptor): TdgClinicalTrial
